contractile ring
Homo sapiens, COMPARTMENTS (Jensen lab), experiments channel; confidence from 1 to 5

A cytoskeletal structure composed of filamentous protein that forms beneath the membrane of many cells or organelles, in the plane of cell or organelle division. Ring contraction is associated with centripetal growth of the membrane that divides the cytoplasm of the two daughter cells or organelles.

Identifier: GO:0070938
Parent terms: is a cellular anatomical structure
Aspect: cellular component

Genes annotated directly: confidence 1, HPA (84):
- RSBN1 (round spermatid basic protein 1)
- DNAJC8 (DnaJ heat shock protein family (Hsp40) member C8)
- NPTN (neuroplastin)
- KLK6 (kallikrein related peptidase 6)
- SIN3A (SIN3 transcription regulator family member A)
- TMEM117 (transmembrane protein 117)
- AIDA (axin interactor, dorsalization associated)
- ETS1 (ETS proto-oncogene 1, transcription factor)
- ITFG2 (integrin alpha FG-GAP repeat containing 2)
- TMEM237 (transmembrane protein 237)
- FAN1 (FANCD2 and FANCI associated nuclease 1)
- CCDC66 (coiled-coil domain containing 66)
- TIRAP (TIR domain containing adaptor protein)
- LYRM1 (LYR motif containing 1)
- CDC42 (cell division cycle 42)
- CRACDL (CRACD like)
- SLC29A4 (solute carrier family 29 member 4)
- CYSRT1 (cysteine rich tail 1)
- PLEKHA4 (pleckstrin homology domain containing A4)
- PGAP6 (post-GPI attachment to proteins 6)
- RFXANK (regulatory factor X associated ankyrin containing protein)
- NEK2 (NIMA related kinase 2)
- NOL9 (nucleolar protein 9)
- DNAJC28 (DnaJ heat shock protein family (Hsp40) member C28)
- AZI2 (5-azacytidine induced 2)
- FRYL (FRY like transcription coactivator)
- SRP14 (signal recognition particle 14)
- KCTD1 (potassium channel tetramerization domain containing 1)
- RPL6 (ribosomal protein L6)
- MED9 (mediator complex subunit 9)
- ERI2 (ERI1 exoribonuclease family member 2)
- QSOX1 (quiescin sulfhydryl oxidase 1)
- IST1 (IST1 factor associated with ESCRT-III)
- MTCL1 (microtubule crosslinking factor 1)
- CTTNBP2 (cortactin binding protein 2)
- CDC7 (cell division cycle 7)
- SLC16A1 (solute carrier family 16 member 1)
- ADAMTS19 (ADAM metallopeptidase with thrombospondin type 1 motif 19)
- KRR1 (KRR1 small subunit processome component)
- TMEFF2 (transmembrane protein with EGF like and two follistatin like domains 2)
- PCIF1 (phosphorylated CTD interacting factor 1)
- XPA (XPA, DNA damage recognition and repair factor)
- NINL (ninein like)
- JADE1 (jade family PHD finger 1)
- RNF220 (ring finger protein 220)
- DESI1 (desumoylating isopeptidase 1)
- LBX2 (ladybird homeobox 2)
- UFSP2 (UFM1 specific peptidase 2)
- HMCN1 (hemicentin 1)
- PSMA3 (proteasome 20S subunit alpha 3)
- HPF1 (histone PARylation factor 1)
- B4GALNT4 (beta-1,4-N-acetyl-galactosaminyltransferase 4)
- SP4 (Sp4 transcription factor)
- CCSAP (centriole, cilia and spindle associated protein)
- ZNF567 (zinc finger protein 567)
- TDP2 (tyrosyl-DNA phosphodiesterase 2)
- C9orf72 (C9orf72-SMCR8 complex subunit)
- IL32 (interleukin 32)
- LACC1 (laccase domain multifunctional purine nucleosidase 1)
- GDPD3 (glycerophosphodiester phosphodiesterase domain containing 3)
- RBM18 (RNA binding motif protein 18)
- RAB11FIP3 (RAB11 family interacting protein 3)
- LRRC34 (leucine rich repeat containing 34)
- METTL9 (methyltransferase 9, His-X-His N1(pi)-histidine)
- THOC1 (THO complex subunit 1)
- SCN3B (sodium voltage-gated channel beta subunit 3)
- PAH (phenylalanine hydroxylase)
- ARHGAP39 (Rho GTPase activating protein 39)
- ROR1 (ROR family WNT receptor 1)
- CEP131 (centrosomal protein 131)
- ESRRA (estrogen related receptor alpha)
- LPIN3 (lipin 3)
- EMC1 (ER membrane protein complex subunit 1)
- THAP11 (THAP domain containing 11)
- KMT2E (lysine methyltransferase 2E (inactive))
- MAPK8IP3 (mitogen-activated protein kinase 8 interacting protein 3)
- PPP1R13L (protein phosphatase 1 regulatory subunit 13 like)
- LINS1 (lines homolog 1)
- MEGF6 (multiple EGF like domains 6)
- SNRNP25 (small nuclear ribonucleoprotein U11/U12 subunit 25)
- RBM20 (RNA binding motif protein 20)
- PARP8 (poly(ADP-ribose) polymerase family member 8)
- N4BP1 (NEDD4 binding protein 1)
- TRIM45 (tripartite motif containing 45)

Genes annotated directly: confidence 2, HPA (33):
KICS2, CNFN, ZNF302, PPAT, IQCB1, FBXO38, CISH, CFAP53, SRA1, IGFN1, LARP6, GNL3, CELF2, BCL3, DTNBP1, PROM1, ZBTB18, CHMP5, PTGFRN, DVL3, KIAA1143, FIGNL1, PRKCI, IQGAP1, DZIP1L,
VLDLR, RABIF, CDCA8, MRRF, PPL, CAMKV, BIRC5, ZBED5
